microRNA set: FOXD3
Species: Homo sapiens
Database: miEAA, TransmiR Transcription factors precursor

microRNAs (3):
hsa-mir-137 hsa-mir-214 hsa-mir-496
